autosomal dominant pseudohypoaldosteronism type 1
Homo sapiens, Rat Genome Database disease ontology annotations

A pseudohypoaldosteronism characterized by Salt wasting resulting from renal unresponsiveness to mineralocorticoids that has material basis in heterozygous mutation in the NR3C2 gene on chromosome 4q31.

Identifier: DOID:0060855
Synonyms: autosomal dominant PHA 1; PHA1A; pseudohypoaldosteronism, type I, autosomal dominant; pseudohypoaldosteronism, type I, dominant
Parent terms: is a autosomal dominant disease; is a pseudohypoaldosteronism
Evidence codes: IAGP association of genotype and phenotype; ISS sequence or structural similarity

Genes annotated directly (2):
- CUL3 (cullin 3): IAGP from ClinVar PMID:25741868
- NR3C2 (nuclear receptor subfamily 3 group C member 2): IAGP from ClinVar; IAGP from OMIM; IAGP from ClinVar PMID:15126534; 10 more
